Organism: Mus musculus
Source: miEAA, miRTarBase mature

microRNAs (1):
- mmu-miR-324-3p

microRNA set: Dvl2
